Organism: Homo sapiens
Source: Probes & Drugs

Targets (11):
- CASP1 (caspase 1): biochemical pActivity 4.6
- ATM (ATM serine/threonine kinase): biochemical pActivity 4.65
- PTPN11 (protein tyrosine phosphatase non-receptor type 11): biochemical pActivity 5.15
- CASP7 (caspase 7): biochemical pActivity 4.6
- ALDH1A1 (aldehyde dehydrogenase 1 family member A1): biochemical pActivity 6.2
- HPGD (15-hydroxyprostaglandin dehydrogenase): biochemical pActivity 4.5
- RORC (RAR related orphan receptor C): biochemical pActivity 6.2
- MAPT (microtubule associated protein tau): biochemical pActivity 4.9
- HTT (huntingtin): biochemical pActivity 5.6
- TGR: biochemical pActivity 4.45
- HSD17B10 (hydroxysteroid 17-beta dehydrogenase 10): biochemical pActivity 4.55

Compound: PD227945
